Organism: Bradyrhizobium diazoefficiens USDA 110
Source: iModulonDB, dataset modulome
Method: independent component analysis of an RNA expression compendium
Expression variance explained: 0.18%

Member genes:
- blr1732
- blr4659
- blr4638
- bsr8061
- blr5170
- blr4400
- bll0269
- bll5006
- bll4639
- blr4230
- bsl2070
- bsr4636
- bll3368
- blr4637
- blr4658
- bsl5177
- bll4645
- blr8010
- blr4641
- bll8035
- blr5239
- bll8026
- bll6382
- blr3671
- bsl4650
- bll4644
- blr0122
- bsr5148
- bll4640
- blr4652
- bll4643
- bll8248
- blr3564
- bll2420
- bsl6780
- bll4648

iModulon: Unchar-11 iModulon
Regulator: Unchar
Function: Unknown
Category: Uncharacterized
